# regulation of circadian rhythm

Organism: Sus scrofa
Source: Gene Ontology annotations
Aspect: biological process
Evidence codes: IBA biological aspect of ancestor; IEA electronic annotation; IMP mutant phenotype; ISS sequence or structural similarity

Any process that modulates the frequency, rate or extent of a circadian rhythm. A circadian rhythm is a biological process in an organism that recurs with a regularity of approximately 24 hours.

Genes annotated directly (8):
- CSNK1D (casein kinase 1 delta): involved in, IBA
- ID2 (inhibitor of DNA binding 2): involved in, ISS; IEA
- PPARG (peroxisome proliferator activated receptor gamma): involved in, ISS
- PPARGC1A (PPARG coactivator 1 alpha): involved in, ISS; IEA
- PPP1CB (protein phosphatase 1 catalytic subunit beta): involved in, ISS; IBA
- PRKAA1 (protein kinase AMP-activated catalytic subunit alpha 1): involved in, IEA; ISS
- ROCK2 (Rho associated coiled-coil containing protein kinase 2): involved in, IMP PMID:23172836
- TOP2A (DNA topoisomerase II alpha): involved in, ISS; IEA

Genes annotated directly: involved in, IEA (37):
MTOR NONO UBE3A HNF4A BTRC PRKCG DRD4 FBXL21 SRRD FBXW7 NR1D1 NOCT PRKDC PML SIAH2 HNRNPD CDK1 CCAR2 CRY2 PRKAA2 FBXL3 PER1 PSPC1 BHLHE40 USP7
CRY1 TARDBP SFPQ HDAC3 TIMELESS USP9X NR1D2 PROX1 PPARA PPP1CC ADCY1 SPSB4

Further genes annotated to more specific terms (27):
ADRB1, ATOH7, BMAL2, CHRM1, CIPC, CLOCK, CRTC1, FBXW11, FXR1, GHRL, GNA11, GNAQ, HCRTR2, KAT5, NKX2-1, NLGN1, PDE6B, PER2, PER3, PIWIL2, PTGDS, RBM4B, SIK1, SIN3A, THRAP3,
TP53, USP2

Identifier: GO:0042752
Parent terms: is a regulation of biological process
Regulates: regulates circadian rhythm
Child terms with annotated genes: entrainment of circadian clock (22); regulation of circadian sleep/wake cycle (7); positive regulation of circadian rhythm (9); negative regulation of circadian rhythm (7); regulation of locomotor rhythm (1)
